negative regulation of leukocyte tethering or rolling
Homo sapiens, Gene Ontology annotations

Any process that stops, prevents or reduces the frequency, rate or extent of leukocyte tethering or rolling.

Identifier: GO:1903237
Synonyms: down regulation of leukocyte tethering or rolling; down-regulation of leukocyte tethering or rolling; downregulation of leukocyte tethering or rolling
Parent terms: is a negative regulation of cellular extravasation; is a regulation of leukocyte tethering or rolling; is a negative regulation of leukocyte adhesion to vascular endothelial cell
Regulates: negatively regulates leukocyte tethering or rolling
Aspect: biological process
Evidence codes: IDA direct assay

Genes annotated directly (4):
- CCL21 (C-C motif chemokine ligand 21): involved in, IDA PMID:18308860
- CXCL12 (C-X-C motif chemokine ligand 12): involved in, IDA PMID:18308860
- CCL28 (C-C motif chemokine ligand 28): involved in, IDA PMID:18308860
- CCL25 (C-C motif chemokine ligand 25): involved in, IDA PMID:18308860
